Organism: Homo sapiens
Source: miEAA, NPInter mature

microRNAs (11):
hsa-miR-186-3p, hsa-miR-34b-3p, hsa-miR-378a-5p, hsa-miR-4325, hsa-miR-491-3p, hsa-miR-500a-3p, hsa-miR-548b-3p, hsa-miR-548c-3p, hsa-miR-610, hsa-miR-744-3p, hsa-miR-93-3p

microRNA set: FOXRED2
